protein binding (part 45 of 61)
Homo sapiens, Gene Ontology annotations

Binding to a protein.

Identifier: GO:0005515
Synonyms: protein amino acid binding
Parent terms: is a binding
Child terms with annotated genes: SNARE binding (98); opsonin binding (21); complement binding (25); farnesylated protein binding (1); G-protein alpha-subunit binding (31); fibronectin binding (29); p53 binding (71); opsin binding (5); dystroglycan binding (12); signaling receptor binding (1356); calmodulin binding (123); lamin binding (17); profilin binding (12); beta-catenin binding (105); cytoskeletal protein binding (962); transcription factor binding (592); Wnt-protein binding (31); growth factor binding (128); enzyme binding (2112); protein domain specific binding (603); cytokine binding (142); clathrin binding (47); cyclin binding (32); hemoglobin binding (9); GTP-dependent protein binding (24); beta-2-microglobulin binding (11); kininogen binding (2); heat shock protein binding (133); translation initiation factor binding (33); G-protein beta-subunit binding (24); G-protein gamma-subunit binding (2); haptoglobin binding (2); ubiquitin-like protein binding (112); copper-dependent protein binding (2); GTPase activating protein binding (12); apolipoprotein binding (18); very-low-density lipoprotein particle binding (5); inhibin binding (4); nodal binding (6); co-receptor binding (13); histone binding (172); identical protein binding (2226); X11-like protein binding (1); ATP-dependent protein binding (7); SMC family protein binding (1); laminin binding (25); proteoglycan binding (40); angiostatin binding (4); phosphatidylinositol 3-kinase binding (27); insulin binding (5); insulin receptor substrate binding (13); transmembrane transporter binding (148); S100 protein binding (14); alpha-catenin binding (11); gamma-catenin binding (12); dynein light chain binding (9); dynein heavy chain binding (14); dynein intermediate chain binding (37); TRAIL binding (5); SMAD binding (79)
Aspect: molecular function
Further genes annotated only to more specific terms: 1014
Evidence codes: IDA direct assay; IMP mutant phenotype; IPI physical interaction; ISS sequence or structural similarity; TAS traceable author statement

Genes annotated directly, continued:
- C1S: enables, IPI with C1R PMID:12788922; IPI with C1R PMID:17996945; IPI with C1R PMID:2387866; IPI with SERPING1 PMID:25359215; 10 more
- ANKRD10: enables, IPI with APPBP2 PMID:25416956; IPI with TLX3 PMID:32296183; IPI with GIGYF1 PMID:32296183; IPI with SNRPC PMID:32296183; 15 more
- DSC1: enables, IPI with DSG1 PMID:19136012; IPI with DSG1 PMID:35922511
- ADPRH: enables, IPI with TFCP2 PMID:25416956; IPI with SPSB1 PMID:32296183
- MFSD2A: enables, IPI with TMEM242 PMID:32296183
- ZMYM4: enables, IPI with UniProtKB:A1L4F5 PMID:25416956; IPI with CTCF PMID:25416956; IPI with RUNX1T1 PMID:25416956; IPI with FHL2 PMID:25416956; 2 more
- ZNF479: enables, IPI with GOLGA6L9 PMID:32296183; IPI with KRTAP10-6 PMID:32296183; IPI with STX1A PMID:32296183; IPI with KRTAP5-7 PMID:32296183; 1 more
- NANOS3: enables, IPI with CNOT1 PMID:24736845; IPI with CNOT3 PMID:24736845; IPI with PSMB1 PMID:32296183; IPI with MLH1 PMID:32296183; 3 more
- RIOX2: enables, IPI with LNX1 PMID:32296183
- ZNF829: enables, IPI with NDUFAB1 PMID:32296183; IPI with L3MBTL2 PMID:32296183; IPI with FBXO17 PMID:32296183; IPI with ZNF587 PMID:32296183; 30 more
- MEA1: enables, IPI with AP2B1 PMID:16189514; IPI with AP1M1 PMID:32296183; IPI with AP2B1 PMID:33961781; IPI with AP1M1 PMID:33961781
- ATP1B4: enables, IPI with UniProtKB:Q9CSN1 PMID:17592128; IPI with TSPAN2 PMID:32296183; IPI with ASGR1 PMID:32296183; IPI with CXCL9 PMID:32296183; 4 more
- KCTD6: enables, IPI with CUL3 PMID:21145461; IPI with UniProtKB:B2R8Y4 PMID:25416956; IPI with SDCBP PMID:25416956; IPI with CTNND1 PMID:25416956; 38 more
- RETREG1 (reticulophagy regulator 1): enables, IPI with GABARAP PMID:26040720; IPI with GABARAPL2 PMID:26040720; IPI with MAP1LC3B PMID:26040720; IPI with GABARAPL1 PMID:26040720; 5 more
- ARL3: enables, IPI with RP2 PMID:11847227; IPI with ARL2BP PMID:11847227; IPI with PDE6D PMID:16169070; IPI with UNC119 PMID:16169070; 20 more
- MIIP: enables, IPI with STK16 PMID:25416956; IPI with STK16 PMID:31515488; IPI with CYSRT1 PMID:32296183; IPI with OIP5 PMID:32296183; 25 more
- KCNS2: enables, IPI with FATE1 PMID:25416956; IPI with CYSRT1 PMID:32296183; IPI with NOTCH2NLC PMID:32296183; IPI with FATE1 PMID:32296183
- MRPL19: enables, IPI with LRRK2 PMID:29513927; IPI with LRRK2 PMID:31046837
- H2AC14: enables, IPI with H1-0 (occurs in nucleus) PMID:30021884; IPI with H2BC21 (occurs in nucleus) PMID:30021884; IPI with H1-0 (occurs in nucleus) PMID:35271311; IPI with H2BC21 (occurs in nucleus) PMID:35271311
- CAMK1D: enables, IPI with CAMK1 PMID:32707033; IPI with CAMK1 PMID:33961781
- CHD1: enables, IPI with KDM1A PMID:26751641; IPI with WFS1 PMID:32814053; IPI with GRN PMID:32814053
- TIMELESS: enables, IPI with CHEK1 PMID:15798197; IPI with TIPIN PMID:17102137; IPI with TIPIN PMID:17116885; IPI with DDX11 PMID:20124417; 4 more
- CYP39A1 (cytochrome P450 family 39 subfamily A member 1): enables, IPI with HERC3 PMID:28514442; IPI with HERC3 PMID:33961781
- NFIL3 (nuclear factor, interleukin 3 regulated): enables, IPI with CREB1 PMID:20102225; IPI with ATF1 PMID:20102225; IPI with DDIT3 PMID:20102225; IPI with CREB3L3 PMID:20102225; 15 more
- TP53I13: enables, IPI with TRIM7 PMID:32296183; IPI with KLHL8 PMID:32296183
- BCR: enables, IPI with GRB2 PMID:10887132; IPI with DLG4 PMID:20962234; IPI with GRB2 PMID:21706016; IPI with TNKS2 PMID:22153077; 31 more
- COL23A1: enables, IPI with EXOSC8 PMID:25416956
- NME3: enables, IPI with NME2 PMID:16169070; IPI with SGTA PMID:16189514; IPI with NME1 PMID:16189514; IPI with SGTA PMID:25416956; 11 more
- CDKN2C: enables, IPI with CDK6 PMID:18394558; IPI with CDK4 PMID:21988832; IPI with CDK4 PMID:23455922; IPI with CDK4 PMID:23602568; 51 more
- RNMT: enables, IPI with RAMAC PMID:22099306; IPI with RAMAC PMID:27422871; IPI with RAMAC (occurs in nucleus) PMID:30021884; IPI with KPNA6 PMID:32296183; 11 more
- KAT5: enables, IPI with RUVBL1 PMID:10966108; IPI with GADD45G PMID:15383276; IPI with CEP126 PMID:15383276; IPI with RUVBL1 PMID:15647280; 245 more
- CAV2: enables, IPI with CAV1 PMID:10212252; IPI with MALL PMID:11294831; IPI with KCNMA1 PMID:15703204; IPI with EGFR PMID:16799092; 8 more
- FOXN3: enables, IPI with SNW1 PMID:16102918; IPI with MEN1 PMID:16951149
- B4GALT7: enables, IPI with RABGGTB PMID:25416956; IPI with KRTAP10-7 PMID:25416956; IPI with CYSRT1 PMID:32296183; IPI with RABGGTB PMID:32296183; 2 more
- ALDH16A1: enables, IPI with NOTCH2NLC PMID:32296183; IPI with DLGAP4 PMID:32296183; IPI with DERA PMID:32296183; IPI with DERA PMID:33961781; 1 more
- ZNF230: enables, IPI with FSD2 PMID:25416956; IPI with CCNDBP1 PMID:25416956; IPI with KRT40 PMID:25416956; IPI with CCDC136 PMID:25416956; 4 more
- VSTM4: enables, IPI with CYSRT1 PMID:32296183; IPI with TGM1 PMID:32296183; IPI with KRTAP12-3 PMID:32296183; IPI with KRTAP1-1 PMID:32296183; 5 more
- TIRAP: enables, IPI with TLR4 PMID:11544529; IPI with IRAK2 PMID:11544529; IPI with MYD88 PMID:11544529; IPI with TLR4 PMID:17258210; 22 more
- NFATC1: enables, IPI with OGT PMID:17882263; IPI with HOMER2 PMID:18218901; IPI with HOMER3 PMID:18218901; IPI with UniProtKB:P51141 PMID:21880741; 8 more
- PNRC1: enables, IPI with POLR3F PMID:17612402
- TMEM139: enables, IPI with SLC4A1 PMID:26049106; IPI with TMEM120B PMID:32296183; IPI with KCNK1 PMID:32296183; IPI with CYB5B PMID:32296183; 35 more
- CHRNB1: enables, IPI with ASB6 PMID:32296183
- MDM2: enables, IPI with TP53 (occurs in nucleus) PMID:10196247; IPI with MDM4 PMID:10608892; IPI with ESR1 PMID:11178989; IPI with TP53 (occurs in nucleus) PMID:11178989; 198 more
- TSFM: enables, IPI with RALBP1 PMID:25910212; IPI with CEP70 PMID:25910212; IPI with GOLGA6L9 PMID:32296183; IPI with DRC4 PMID:32296183; 6 more
- PIKFYVE: enables, IPI with BTK PMID:15046600; IPI with FIG4 PMID:17556371; IPI with EGFR PMID:17909029; IPI with VAC14 PMID:19037259; 5 more
- FAM174A: enables, IPI with SMIM1 PMID:32296183; IPI with GOSR2 PMID:32296183; IPI with BET1 PMID:32296183; IPI with STX7 PMID:32296183; 31 more
- ARL4C: enables, IPI with CYTH2 PMID:17398095
- SPRING1: enables, IPI with KRT31 PMID:25416956; IPI with TRIM54 PMID:25416956; IPI with SCAP PMID:32111832; IPI with C3orf52 PMID:32296183
- ARPP19: enables, IPI with SPDYC PMID:32296183; IPI with APP PMID:32814053; IPI with PPP2R2A PMID:38123684
- RING1: enables, IPI with UniProtKB:P35226 PMID:15386022; IPI with RNF2 PMID:15386022; IPI with RYBP PMID:16189514; IPI with BCOR PMID:16943429; 92 more
- GAREM1: enables, IPI with EGFR PMID:19509291; IPI with GRB2 PMID:19509291; IPI with PTPN11 PMID:19509291; IPI with GRB2 PMID:20936779; 13 more
- TRIM7: enables, IPI with SIAH1 PMID:25416956; IPI with UniProtKB:A0A2R8YD28 PMID:32296183; IPI with CRYGC PMID:32296183; IPI with RNASE1 PMID:32296183; 16 more
- RRP9: enables, IPI with KAT2B PMID:26867678; IPI with SIRT7 PMID:26867678; IPI with NOP56 (occurs in nucleus) PMID:30021884; IPI with NOP56 (occurs in nucleus) PMID:33961781
- C11orf68: enables, IPI with EIF4H PMID:16189514; IPI with SDCBP PMID:25416956; IPI with REL PMID:25416956; IPI with EIF4H PMID:25416956; 12 more
- MRM1: enables, IPI with AGTRAP PMID:25416956; IPI with CGGBP1 PMID:28514442; IPI with UniProtKB:A5PKU2 PMID:32296183; IPI with MGST3 PMID:32296183; 52 more
- ZDHHC20: enables, IPI with WFS1 PMID:32814053; IPI with CTSD PMID:32814053; IPI with RNF11 PMID:32814053
- CORO7: enables, IPI with UniProtKB:Q61471 PMID:21130766; IPI with EPS15 PMID:24768539; IPI with KLHL20 PMID:24768539
- SCO1: enables, IPI with COX17 PMID:18458339; IPI with COX20 PMID:24403053; IPI with COA6 PMID:26160915; IPI with COX20 PMID:28330871; 7 more
- ACP1: enables, IPI with UniProtKB:P27958-PRO_0000037566 PMID:15846844; IPI with UniProtKB:P0DOE7 PMID:25556234; IPI with OPTN PMID:32814053; IPI with EPHB1 PMID:9499402
- PARP16: enables, IPI with KPNB1 PMID:22701565
- RBMY1E (RNA binding motif protein Y-linked family 1 member E): enables, IPI with RBMX PMID:32296183; IPI with UniProtKB:Q15415 PMID:32296183
- GCSAML: enables, IPI with PRKAB2 PMID:32296183; IPI with FAM90A1 PMID:32296183; IPI with EIF1AD PMID:32296183; IPI with STAMBPL1 PMID:32296183; 3 more
- REC8: enables, IPI with BAG2 PMID:24981860; IPI with STUB1 PMID:24981860; IPI with BAG2 PMID:25036637; IPI with STUB1 PMID:25036637
- SHFL: enables, IPI with TERF1 PMID:21044950; IPI with UniProtKB:A2RRN7 PMID:25416956; IPI with SPRY2 PMID:25416956; IPI with KRTAP2-3 PMID:25416956; 83 more
- SDS (serine dehydratase): enables, IPI with HGS PMID:32296183; IPI with DDI1 PMID:32296183; IPI with TGM7 PMID:32296183
- NLGN3: enables, IPI with SNTG2 PMID:17292328; IPI with MT-CO2 PMID:25464930; IPI with CYP11A1 PMID:25464930; IPI with ACOT2 PMID:25464930; 4 more
- MMP28: enables, IPI with FURIN (occurs in vesicle) PMID:21152186; IPI with TRIM68 PMID:28514442; IPI with TRIM68 PMID:33961781
- TMEM177: enables, IPI with SCO2, SCO1, MT-CO1, MT-CO2 PMID:29154948; IPI with COX20 PMID:29154948
- ZNF444: enables, IPI with ZNF24 PMID:28514442; IPI with ZKSCAN8 PMID:28514442; IPI with GOLGA6L9 PMID:32296183; IPI with GSC2 PMID:32296183; 33 more
- DNAJB14: enables, IPI with CFTR PMID:26618866; IPI with CFTR PMID:35156780
- PLN: enables, IPI with DMPK PMID:15598648; IPI with LDLRAD1 PMID:24722188; IPI with EDA PMID:24722188; IPI with EDA PMID:25416956; 59 more
- TM6SF1 (transmembrane 6 superfamily member 1): enables, IPI with GSN PMID:32814053; IPI with FGFR3 PMID:32814053; IPI with ELAVL4 PMID:32814053; IPI with HTT PMID:32814053
- CACYBP: enables, IPI with SIAH1 PMID:16085652; IPI with ERBB2 PMID:25036637; IPI with S100A6 PMID:31837246; IPI with S100A4 PMID:31837246; 25 more
- KLHDC10 (kelch domain containing 10): enables, IPI with NUDCD3 PMID:20562859; IPI with NUDCD3 PMID:25036637
- PARD3B: enables, IPI with INSC PMID:16458856; IPI with UniProtKB:P0DTC3 PMID:33864728; IPI with CIB2 PMID:33961781; IPI with SLC15A5 PMID:36115835; 28 more
- PBXIP1: enables, IPI with WASHC3 PMID:16189514; IPI with ESR1 PMID:17043237; IPI with MDFI PMID:19060904; IPI with WASHC3 PMID:19060904; 18 more
- PHKB (phosphorylase kinase regulatory subunit beta): enables, IPI with PASK PMID:21418524; IPI with CEMIP PMID:25051373; IPI with CAMK2B PMID:25416956; IPI with PHKA2 PMID:32296183
- VKORC1 (vitamin K epoxide reductase complex subunit 1): enables, IPI with UniProtKB:Q19QW4 PMID:22046132; IPI with UniProtKB:A0A0S2Z4U3 PMID:32296183; IPI with TMPRSS2 PMID:32296183; IPI with MUC1 PMID:32296183; 12 more
- CHID1: enables, IPI with STAB1 PMID:16357325
- RORB: enables, IPI with UniProtKB:O08785 PMID:23555304; IPI with MTCL2 PMID:32296183; IPI with LCK PMID:32296183; IPI with PSMC5 PMID:32296183; 14 more
- ILKAP: enables, IPI with ILK PMID:11331582; IPI with SPRED1 PMID:32814053
- PRKDC: enables, IPI with HOXB7 PMID:17308091; IPI with XRCC6 (occurs in nucleus) PMID:17308091; IPI with XRCC5 (occurs in nucleus) PMID:17308091; IPI with YY1 PMID:18026119; 36 more
- GRIN2B: enables, IPI with DLG3 PMID:10026200; IPI with UniProtKB:P31016 PMID:11937501; IPI with DLG4 PMID:11937501; IPI with UniProtKB:Q62936 PMID:11937501; 34 more
- CORO6: enables, IPI with BLOC1S6 PMID:25416956; IPI with CRYAB PMID:32814053; IPI with HSP90AA1 PMID:32814053; IPI with BDNF PMID:32814053
- FLVCR1: enables, IPI with HPX PMID:20610401; IPI with GRID2IP PMID:36115835; IPI with MPDZ PMID:36115835; IPI with DLG4 PMID:36115835; 18 more
- TRIM31: enables, IPI with MAGEA1 PMID:16189514; IPI with MAGEA1 PMID:25416956; IPI with CCT6A PMID:32296183; IPI with UBE2K PMID:32296183; 1 more
- PTBP1 (polypyrimidine tract binding protein 1): enables, IPI with SFPQ PMID:10653975; IPI with SFPQ PMID:11514619; IPI with SNRPA PMID:16189514; IPI with UniProtKB:Q7ZYE9 PMID:16373488; 15 more
- DYSF: enables, IPI with AHNAK PMID:17185750; IPI with AHNAK2 PMID:17185750; IPI with NEB PMID:23414517; IPI with MYOM1 PMID:23414517; 7 more
- RECK: enables, IPI with ERBB2 PMID:21255571
- FAM110B: enables, IPI with HSF2BP PMID:32296183; IPI with PKNOX1 PMID:32296183; IPI with PKNOX2 PMID:32296183; IPI with MEIS3 PMID:32296183; 23 more
- ZNF580: enables, IPI with SMAD2 PMID:21599657; IPI with FSD2 PMID:32296183; IPI with GOLGA6L9 PMID:32296183; IPI with CYSRT1 PMID:32296183; 15 more
- CEP76: enables, IPI with SALL2 PMID:16189514; IPI with CCP110 PMID:19460342; IPI with CEP97 PMID:19460342; IPI with THRA PMID:21516116; 130 more
- SMIM26: enables, IPI with SLC25A11 (occurs in cytoplasm) PMID:37009826; IPI with AGK (occurs in cytoplasm; occurs in mitochondrion) PMID:37009826
- LIMS2: enables, IPI with KRTAP10-5 PMID:25416956; IPI with KRTAP10-7 PMID:25416956; IPI with GOLGA2 PMID:25416956; IPI with CALCOCO2 PMID:25416956; 6 more
- Q5W150: enables, IPI with TADA2A PMID:25416956; IPI with PSMA3 PMID:25416956; IPI with TRAF1 PMID:25416956; IPI with TRIP6 PMID:25416956; 3 more
- TAF8: enables, IPI with KPNA2 PMID:15870280; IPI with TAF10 PMID:15870280; IPI with KPNB1 PMID:15870280; IPI with TAF10 PMID:23292512; 8 more
- TEX44: enables, IPI with CPT1B PMID:25416956; IPI with TIMM17B PMID:32296183; IPI with MPC2 PMID:32296183; IPI with APOC1 PMID:32296183; 9 more
- FAM3D: enables, IPI with PKD2 PMID:28514442; IPI with PKD2 PMID:33961781
- NFYC: enables, IPI with NFYB PMID:12401788; IPI with NFYA (occurs in CCAAT-binding factor complex; occurs in nucleus) PMID:15243141; IPI with NFYA (occurs in CCAAT-binding factor complex; occurs in nucleus) PMID:20936779; IPI with NFYB PMID:20936779; 46 more
- TBC1D3F: enables, IPI with CLIC3 PMID:32296183; IPI with ZRANB1 PMID:32296183; IPI with WDR83 PMID:33961781
- RAC3: enables, IPI with NRBP1 (occurs in perinuclear region of cytoplasm; occurs in ruffle) PMID:11956649; IPI with ESR1 PMID:21217774; IPI with ARFIP2 PMID:32296183; IPI with HDAC7 PMID:32296183; 1 more
- ARID4B: enables, IPI with ETS1 PMID:20195357; IPI with UniProtKB:I6L957 PMID:32296183; IPI with DYNLT1 PMID:32296183; IPI with NHSL2 PMID:32296183; 8 more
- CD164: enables, IPI with CXCR4 PMID:17077324; IPI with CXCR4 PMID:24094005; IPI with NOTCH2NLA PMID:25416956; IPI with NOTCH2NLC PMID:32296183; 1 more
- ACY3: enables, IPI with GORASP2 PMID:21516116; IPI with PMM2 PMID:25416956; IPI with PIAS2 PMID:25416956; IPI with ASPA PMID:25416956; 21 more
- HNRNPK: enables, IPI with KHDRBS1 PMID:10332027; IPI with RBMX PMID:10749975; IPI with KHDRBS1 PMID:10749975; IPI with DDX1 PMID:12183465; 178 more
- NOMO2: enables, IPI with NCLN PMID:17261586; IPI with UniProtKB:Q6DGL7 PMID:20538592; IPI with NCLN PMID:20538592; IPI with SEC61G, SEC61B, SEC61A1, NOMO3 PMID:32820719; 3 more
- PIK3R2: enables, IPI with PDGFRB PMID:1330535; IPI with EGFR PMID:16273093; IPI with ERBB2 PMID:16273093; IPI with ERBB3 PMID:16273093; 59 more
- PPP1R9A: enables, IPI with RGS2 PMID:17464283
- GRK2: enables, IPI with UBC PMID:17006543; IPI with MDM2 PMID:17006543; IPI with TACR1 PMID:17986524; IPI with GIT1 PMID:18369319; 13 more
- RGS14: enables, IPI with TINF2 PMID:21044950; IPI with GNAI3 PMID:21988832; IPI with GNAI1 PMID:21988832; IPI with GNAI3 PMID:32296183; 3 more
- EPS8L1: enables, IPI with ABI1 PMID:14565974; IPI with CD3E PMID:17617578; IPI with CD3E PMID:18644376; IPI with TERF2IP PMID:21044950; 7 more
- CPSF4: enables, IPI with FIP1L1 PMID:16189514; IPI with UniProtKB:P03495 PMID:18725644; IPI with CDC73 PMID:19136632; IPI with MEOX2 PMID:25416956; 6 more
- SCGB2A1 (secretoglobin family 2A member 1): enables, IPI with SCGB1D1 PMID:9720917
- ARPC4 (actin related protein 2/3 complex subunit 4): enables, IPI with ARPC2 PMID:11162547; IPI with ARPC3 PMID:11162547; IPI with ARPC5 PMID:11162547; IPI with ARPC5L (occurs in nucleus) PMID:16169070; 14 more
- CRLF1: enables, IPI with CNTFR PMID:10966616; IPI with CLCF1 PMID:10966616; IPI with CLCF1 PMID:16782820; IPI with IL27 PMID:19933857; 4 more
- EIF4EBP3: enables, IPI with EIF4E PMID:15153109; IPI with UniProtKB:Q80ZJ3 PMID:15153109; IPI with EIF4E PMID:16271312; IPI with RPA2 PMID:22684010; 4 more
- NINL: enables, IPI with RCOR3 PMID:16189514; IPI with ZNF417 PMID:21516116; IPI with FAM161A PMID:25416956; IPI with CCDC146 PMID:25416956; 9 more
- RNASEK: enables, IPI with TIMM23 PMID:32296183; IPI with LRCH4 PMID:32296183; IPI with UniProtKB:O75920 PMID:32296183; IPI with VAPB PMID:32296183; 19 more
- CLDN8: enables, IPI with SYNE4 PMID:25416956; IPI with KASH5 PMID:25416956; IPI with UniProtKB:A5PKU2 PMID:32296183; IPI with OPRM1 PMID:32296183; 28 more
- ARID3A: enables, IPI with BTK PMID:19214191; IPI with TTC32 PMID:25416956; IPI with NOTCH2NLA PMID:25416956; IPI with MAGEB2 PMID:32296183; 8 more
- SNRPF: enables, IPI with LSM5 PMID:15231747; IPI with GEMIN6 PMID:15939020; IPI with SF3A2 PMID:17332742; IPI with GEMIN2 PMID:18984161; 65 more
- TBC1D32: enables, IPI with FAM149B1 PMID:30905400
- REXO1L1P: enables, IPI with TCF4 PMID:25416956; IPI with REL PMID:25416956; IPI with TEX11 PMID:25416956; IPI with TRAF4 PMID:25416956
- SLIRP: enables, IPI with LRPPRC PMID:22045337; IPI with MTUS2 PMID:25416956; IPI with CCDC102B PMID:25416956; IPI with KRT40 PMID:25416956; 12 more
- CHRM5: enables, IPI with CHRM3 PMID:20398705; IPI with RAMP1 (occurs in plasma membrane) PMID:39083597; IPI with RAMP2 (occurs in plasma membrane) PMID:39083597; IPI with RAMP3 (occurs in plasma membrane) PMID:39083597
- SGCG (sarcoglycan gamma): enables, IPI with DYSF PMID:23414517; IPI with CLDN5 PMID:32296183; IPI with SPACA1 PMID:32296183
- HAT1: enables, IPI with UniProtKB:P62805 (occurs in nucleus) PMID:19862764; IPI with UniProtKB:P12520 PMID:22190034; IPI with UniProtKB:P62805 (occurs in nucleus) PMID:22615379; IPI with RBBP4 PMID:24981860; 16 more
- KRTAP4-12: enables, IPI with SPRY2 PMID:16189514; IPI with GLRX3 PMID:16189514; IPI with OTX1 PMID:16189514; IPI with HOXA1 PMID:16189514; 107 more
- LIPC: enables, IPI with APOA2 PMID:14967812
- FOXA2: enables, IPI with A2M PMID:32814053; IPI with GFAP PMID:32814053; IPI with NDUFV2 PMID:32814053; IPI with DNM2 PMID:32814053; 1 more
- CNEP1R1: enables, IPI with CTDNEP1 PMID:22134922
- GTF3C1: enables, IPI with GTF3C2 PMID:17409385; IPI with MAF1 PMID:18377933; IPI with IGHMBP2 PMID:19299493; IPI with GTF3C2 PMID:20543138; 4 more
- GRAMD1A: enables, IPI with MAL PMID:32296183
- SLC6A19: enables, IPI with ACE2 PMID:19185582; IPI with ACE2 PMID:32132184; IPI with ACE2 PMID:34189428
- TXK: enables, IPI with PARP1 PMID:17177976; IPI with EEF1A1 PMID:17177976; IPI with KIT PMID:24728074; IPI with SOCS3 PMID:32296183; 20 more
- TSTD2 (thiosulfate sulfurtransferase like domain containing 2): enables, IPI with REL PMID:25416956; IPI with VPS52 PMID:25416956; IPI with IKZF3 PMID:25416956; IPI with L3MBTL3 PMID:26871637; 22 more
- GATA1 (GATA binding protein 1): enables, IPI with UniProtKB:O35615 PMID:11418466; IPI with UniProtKB:O35615 PMID:11675338; IPI with MED1 PMID:17132730; IPI with CASP3 (part of positive regulation of apoptotic process) PMID:17167422; 61 more
- PRKAB1 (protein kinase AMP-activated non-catalytic subunit beta 1): enables, IPI with PRKAA1 PMID:16306228; IPI with FNIP1 PMID:17028174; IPI with FNIP2 PMID:18403135; IPI with UniProtKB:O70302 PMID:18480843; 25 more
- OR10G4: enables, IPI with RPL12 PMID:32296183; IPI with B4GALT1 PMID:32296183
- NECAB3: enables, IPI with APBA2 PMID:10833507; IPI with APBA3 PMID:26948053; IPI with APBA3 (occurs in Golgi apparatus) PMID:26948053; IPI with APBA3 (occurs in Golgi apparatus) PMID:28514442; 3 more
- KLHL36: enables, IPI with APEX1 PMID:28514442; IPI with HIP1 PMID:32814053; IPI with PRPF40A PMID:32814053; IPI with SOD1 PMID:32814053; 12 more
- NR2F1: enables, IPI with UniProtKB:P61374 PMID:11043578; IPI with GTF2B PMID:1517211
- SERPINA2: enables, IPI with CANX PMID:23826168; IPI with PDIA3 PMID:23826168
- RHEX: enables, IPI with JAK2 PMID:25092874; IPI with EPOR PMID:25092874; IPI with GRB2 PMID:25092874; IPI with GET3 PMID:32296183; 6 more
- PPP2R3C: enables, IPI with POLR1C PMID:25416956; IPI with RTN3 PMID:25416956; IPI with CMTM5 PMID:25416956; IPI with FAM161A PMID:32296183; 6 more
- SERPINB13: enables, IPI with DLG2 PMID:32296183
- TMEM67: enables, IPI with MKS1 PMID:17185389; IPI with MELTF PMID:19815549; IPI with DNAJC10 PMID:19815549; IPI with DNAJB9 PMID:19815549; 4 more
- DUSP9: enables, IPI with UniProtKB:P47811 PMID:11988087; IPI with MAPK1 PMID:21908610; IPI with MAPK14 PMID:21908610; IPI with MAPK1 PMID:27880917; 5 more
- HIPK2: enables, IPI with RANBP9 PMID:12220523; IPI with SKI PMID:12874272; IPI with RUNX1 PMID:16917507; IPI with EP300 PMID:16917507; 8 more
- RPS6KB1: enables, IPI with AKT1 PMID:11438723; IPI with RPTOR PMID:12150926; IPI with URI1 PMID:17936702; IPI with EIF3B PMID:18423201; 14 more
- PCDH17: enables, IPI with ZP3 PMID:19945174; IPI with YAF2 PMID:32296183; IPI with TSC22D4 PMID:32296183
- HOXB6: enables, IPI with CLK3 PMID:25416956; IPI with GYS1 PMID:32296183; IPI with CLK3 PMID:32296183; IPI with SRPK2 PMID:32296183; 3 more
- KCNN4: enables, IPI with UniProtKB:Q59HJ6 PMID:12198491; IPI with PHPT1 PMID:18796614; IPI with CFTR (occurs in plasma membrane) PMID:27092946; IPI with STX1B PMID:32296183; 6 more
- NEUROG3: enables, IPI with REL PMID:25416956; IPI with TCF12 PMID:25416956; IPI with TCF12 PMID:25910212; IPI with TCF12 PMID:28514442; 6 more
- GSTK1: enables, IPI with UniProtKB:Q60994 PMID:19011089; IPI with UniProtKB:Q60994 PMID:22583869; IPI with CCNDBP1 PMID:25416956; IPI with FAM9B PMID:25416956; 4 more
- PHETA2 (PH domain containing endocytic trafficking adaptor 2): enables, IPI with INPP5B PMID:21233288; IPI with OCRL PMID:21233288; IPI with PHETA1 PMID:21233288; IPI with OCRL PMID:27107012; 7 more
- MYO1E: enables, IPI with UniProtKB:P21575 PMID:17257598; IPI with DNM2 PMID:17257598; IPI with UniProtKB:Q62910 PMID:17257598; IPI with CARMIL1 PMID:19846667; 1 more
- ERP27: enables, IPI with TAP1 PMID:18802093; IPI with SGTA PMID:25416956; IPI with EEF1D PMID:25416956; IPI with UBQLN1 PMID:25416956; 11 more
- TPMT: enables, IPI with YWHAG PMID:32814053; IPI with SETDB1 PMID:32814053; IPI with LMO3 PMID:32814053
- LRRFIP1: enables, IPI with FLII PMID:10366446; IPI with CEP44 PMID:25416956; IPI with MED4 PMID:25416956; IPI with HTT PMID:32814053; 2 more
- EIF3M: enables, IPI with EIF3F PMID:16169070; IPI with EIF3F PMID:18599441; IPI with EIF3H PMID:18599441; IPI with EIF3B PMID:18599441; 20 more
- RASSF9: enables, IPI with PAM PMID:9837933
- RGS20 (regulator of G protein signaling 20): enables, IPI with MTNR1A PMID:20859254; IPI with MTNR1B PMID:20859254; IPI with OTX1 PMID:21516116; IPI with CATSPER1 PMID:21516116; 64 more
- MRPL4: enables, IPI with TRIM23 PMID:25416956; IPI with CLK2 PMID:25416956; IPI with MIEF1 PMID:30215512; IPI with LITAF PMID:32814053
- TAS2R10 (taste 2 receptor member 10): enables, IPI with SSMEM1 PMID:32296183; IPI with RTP4 PMID:32296183; IPI with PDCD1LG2 PMID:32296183; IPI with HERPUD2 PMID:32296183
- MELTF: enables, IPI with TMEM67 PMID:19815549; IPI with HPGDS PMID:25416956; IPI with NOTCH2NLA PMID:25416956; IPI with CFTR PMID:29924966; 6 more
- VIPR2: enables, IPI with RAMP1 (occurs in plasma membrane) PMID:39083597; IPI with RAMP2 (occurs in plasma membrane) PMID:39083597; IPI with RAMP3 (occurs in plasma membrane) PMID:39083597
- MBD5: enables, IPI with ZNF76 PMID:32296183; IPI with SS18L2 PMID:32296183
- CDC37L1: enables, IPI with HSP90AB1 PMID:21988832; IPI with HSP90AA1 PMID:25036637; IPI with HSP90AB1 PMID:25036637; IPI with STIP1 PMID:25036637; 5 more
- GPR179 (G protein-coupled receptor 179): enables, IPI with SDC4 PMID:30282023; IPI with GPC1 PMID:30282023; IPI with GPC5 PMID:30282023; IPI with UniProtKB:Q4VBE4 (occurs in synapse) PMID:30282023; 1 more
- SNAPC4: enables, IPI with SNAPC5 PMID:11056176; IPI with SNAPC1 PMID:11056176; IPI with SNAPC1 PMID:28514442; IPI with SNAPC5 PMID:33961781; 2 more
- NUDT9: enables, IPI with PBX3 PMID:32296183
- ATP2B3 (ATPase plasma membrane Ca2+ transporting 3): enables, IPI with YWHAE PMID:18029012; IPI with YWHAZ PMID:18029012
- PCSK4 (proprotein convertase subtilisin/kexin type 4): enables, IPI with UniProtKB:Q3V140 PMID:11164898; IPI with ASPH PMID:32296183; IPI with HTT PMID:32814053
- TCF23: enables, IPI with TCF4 PMID:32296183; IPI with U2AF2 PMID:32296183; IPI with EMD PMID:32296183; IPI with HNRNPK PMID:32296183; 2 more
- VAV2: enables, IPI with SH3BP2 PMID:11390470; IPI with SH3BP2 PMID:15345594; IPI with NEK3 PMID:15618286; IPI with ERBB2 PMID:16273093; 5 more
- BROX: enables, IPI with CHMP4B PMID:22162750; IPI with CHMP4B PMID:22484091; IPI with CHMP5 PMID:22484091; IPI with TCEA1 PMID:28514442; 3 more
- CHCHD2: enables, IPI with HTT PMID:17500595; IPI with UniProtKB:P08563-PRO_0000041302 PMID:24955142; IPI with EHMT2 PMID:25416956; IPI with TCF4 PMID:25416956; 33 more
- GEMIN5: enables, IPI with GEMIN2 PMID:11714716; IPI with SNRPB PMID:11714716; IPI with GEMIN4 PMID:11714716; IPI with SNRPE PMID:11714716; 13 more
- RMI2: enables, IPI with RMI1 PMID:20711169; IPI with RMI1 PMID:20826341; IPI with RMI1 PMID:20826342; IPI with RMI1 PMID:28514442; 2 more
- CPEB1: enables, IPI with TENT4B PMID:28383716
- GOLGA4: enables, IPI with MACF1 PMID:15265687; IPI with EXOC1 PMID:17043677; IPI with ANKRD27 PMID:22705394; IPI with FAM91A1 PMID:29084197; 5 more
- DDX20: enables, IPI with GEMIN4 PMID:11714716; IPI with UniProtKB:Q16637 PMID:11714716; IPI with GEMIN5 PMID:11714716; IPI with GEMIN4 PMID:17178713; 21 more
- SLC22A1: enables, IPI with CERS2 PMID:11543633; IPI with CERS2 PMID:21988832; IPI with SMIM3 PMID:32296183
- GRIN2C: enables, IPI with UniProtKB:P31016 PMID:11937501; IPI with DLG4 PMID:11937501; IPI with UniProtKB:Q62936 PMID:11937501; IPI with DLG1 PMID:30126976; 120 more
- P2RX4: enables, IPI with KRTAP5-9 PMID:25416956; IPI with NOTCH2NLA PMID:25416956; IPI with DNAAF6 PMID:25416956; IPI with NOTCH2NLC PMID:32296183; 2 more
- SCD (stearoyl-CoA desaturase): enables, IPI with UniProtKB:A0A142I5B9 PMID:30177828; IPI with MGST3 PMID:32296183; IPI with TMPRSS2 PMID:32296183; IPI with GPR42 PMID:32296183; 34 more
- FECH: enables, IPI with FXN PMID:15123683; IPI with PGRMC1 (occurs in mitochondrion) PMID:27599036; IPI with ABCB7 (occurs in mitochondrion) PMID:30765471; IPI with ABCB7, UniProtKB:Q9JI39 PMID:30765471; 4 more
- LAMP1: enables, IPI with ABCB9 PMID:21194361; IPI with RRAGB PMID:23394946; IPI with UniProtKB:P08669 PMID:24970085; IPI with SLC48A1 PMID:32296183; 3 more
- MBD6: enables, IPI with ASXL2 PMID:28514442; IPI with NCK2 PMID:32296183; IPI with RBM10 PMID:32296183; IPI with ASXL2 PMID:32296183
- ZCCHC8: enables, IPI with MTREX PMID:16263084; IPI with MTREX, RBM7 PMID:16263084; IPI with RBM7 PMID:16263084; IPI with BRCA1 PMID:17525332; 15 more
- NSD2: enables, IPI with AR PMID:19481544; IPI with MDC1 PMID:21293379; IPI with HORMAD2 PMID:32296183; IPI with PLEKHF2 PMID:32296183
- KRTAP1-5: enables, IPI with OTX1 PMID:27107012; IPI with LCE1D PMID:27107012; IPI with CYSRT1 PMID:32296183; IPI with SDCBP PMID:32296183; 37 more
- CHEK1: enables, IPI with CDC25C PMID:11836499; IPI with BRCA1 (occurs in nucleus) PMID:11836499; IPI with RAD51 PMID:15665856; IPI with TIMELESS PMID:15798197; 20 more
- ZNF92: enables, IPI with APP PMID:31413325; IPI with UniProtKB:Q6FHY5 PMID:32296183; IPI with APP PMID:33961781; IPI with APP PMID:35914814
- CRYZ: enables, IPI with MMUT PMID:33961781; IPI with MMUT PMID:40205054
- UTF1: enables, IPI with TRIP10 PMID:32296183; IPI with ATF2 PMID:9748258; IPI with TBP PMID:9748258
- ZNF22: enables, IPI with CFTR PMID:35156780
- OPRL1: enables, IPI with PNOC PMID:23597562; IPI with CERS6 PMID:28298427; IPI with CERS6 PMID:33961781; IPI with RAMP1 (occurs in plasma membrane) PMID:39083597; 2 more
- ACOX1: enables, IPI with LONP2 PMID:18281296
- FOXC1: enables, IPI with FLNA PMID:15684392; IPI with PBX1 PMID:15684392; IPI with NFIA PMID:15684392; IPI with PITX2 (occurs in nucleus) PMID:16449236; 4 more
- TBC1D9B: enables, IPI with GABARAPL1 PMID:22354992; IPI with MAP1LC3A PMID:22354992; IPI with GABARAPL2 PMID:25416956; IPI with L3MBTL2 PMID:25416956
- ATF6B (activating transcription factor 6 beta): enables, IPI with UniProtKB:P27958-PRO_0000037575 (occurs in host cell perinuclear region of cytoplasm) PMID:12445808; IPI with XBP1 PMID:23661758; IPI with ATF6 PMID:23661758
- SRRM4 (serine/arginine repetitive matrix 4): enables, IPI with ARL6IP4 PMID:32296183; IPI with SNRNP70 PMID:32296183; IPI with RBM25 PMID:32296183; IPI with CLK1 PMID:32296183; 23 more
- CHMP4B: enables, IPI with PDCD6IP PMID:12860994; IPI with PDCD6IP PMID:14505570; IPI with CHMP4C PMID:14505570; IPI with CHMP6 PMID:14505570; 43 more
- COMMD5: enables, IPI with COMMD1 PMID:15799966; IPI with CUL2 PMID:21778237; IPI with CUL3 PMID:21778237; IPI with CUL4A PMID:21778237; 24 more
- ARHGEF2 (Rho/Rac guanine nucleotide exchange factor 2): enables, IPI with YWHAZ PMID:14970201; IPI with YWHAZ PMID:15161933; IPI with NOD1 PMID:19043560; IPI with RIPK2 PMID:21887730; 20 more
- RAP2A: enables, IPI with MAP4K4 PMID:14966141; IPI with TNIK PMID:15342639; IPI with MINK1 PMID:18930710; IPI with NEDD4 PMID:20159449; 5 more
- ZNF256: enables, IPI with TRIM28 PMID:18060868; IPI with KRTAP10-7 PMID:32296183
- ROPN1B: enables, IPI with AKAP3 PMID:11278869
- MRM3: enables, IPI with FHL3 PMID:25416956; IPI with ZFPL1 PMID:32296183; IPI with TNF PMID:32296183; IPI with MIP PMID:32296183; 13 more
- CASP5 (caspase 5): enables, IPI with SERPINB1 PMID:30692621
- HOXA10: enables, IPI with SPI1 PMID:18692240; IPI with GNG13 PMID:32296183; IPI with IPO7 PMID:35271311; IPI with IPO7 PMID:38650127
- CDKN2A: enables, IPI with PPP1R9B PMID:11278317; IPI with GMNN PMID:15232106; IPI with CDK4 (occurs in nucleus) PMID:15232106; IPI with CDK6 (occurs in nucleus) PMID:15232106; 54 more
- DPY30: enables, IPI with DYDC1 PMID:16189514; IPI with ASH2L (occurs in nucleus) PMID:16189514; IPI with ASH2L (occurs in nucleus) PMID:17500065; IPI with ASH2L PMID:19556245; 38 more
- MDN1: enables, IPI with PELP1 PMID:21326211
- HMMR: enables, IPI with BRCA1 PMID:22110403; IPI with TPX2 PMID:22110403; IPI with ANKRD26 PMID:22666460; IPI with DYNLL1 PMID:22965910; 10 more
- SHISA4: enables, IPI with SGTA PMID:32296183; IPI with UPK1B PMID:32296183; IPI with CNIH1 PMID:32296183; IPI with MAL PMID:32296183; 4 more
- ENDOG: enables, IPI with DNAJA4 PMID:25036637; IPI with ITLN2 PMID:28514442; IPI with ITLN2 PMID:33961781
- GSTA1: enables, IPI with GGTLC1 PMID:28514442; IPI with GGTLC1 PMID:33961781
- ANGPT2: enables, IPI with TEK PMID:15893672; IPI with TEK PMID:16732286; IPI with TEK PMID:20708158
- SORBS2: enables, IPI with YWHAZ PMID:15161933; IPI with SFN PMID:15778465; IPI with PALLD PMID:16125169; IPI with YWHAE PMID:16189514; 25 more
- ZNF83: enables, IPI with UniProtKB:P0C045 PMID:16237761
- KRTAP19-2: enables, IPI with CYSRT1 PMID:32296183; IPI with VGLL3 PMID:32296183; IPI with VWC2L PMID:32296183; IPI with MEIS2 PMID:32296183; 40 more
